Set: Cornelia de Lange syndrome
Species: Homo sapiens
Database: Enrichr library Rare Diseases GeneRIF Gene Lists
Set type: genes associated with a disease
Resource: https://www.ncbi.nlm.nih.gov/gene/about-generif

Genes (31):
- AFF4 (ALF transcription elongation factor 4)
- ANGPT1 (angiopoietin 1)
- ANGPT2 (angiopoietin 2)
- ANKRD11 (ankyrin repeat domain 11)
- CCND1 (cyclin D1)
- CFC1 (cryptic, EGF-CFC family member 1)
- CTCF (CCCTC-binding factor)
- EIF2AK2 (eukaryotic translation initiation factor 2 alpha kinase 2)
- ESCO2 (establishment of sister chromatid cohesion N-acetyltransferase 2)
- GATA2 (GATA binding protein 2)
- HDAC8 (histone deacetylase 8)
- HNRNPK (heterogeneous nuclear ribonucleoprotein K)
- IFT122 (intraflagellar transport 122)
- INS (insulin)
- KCNE1 (potassium voltage-gated channel subfamily E regulatory subunit 1)
- KCNQ1 (potassium voltage-gated channel subfamily Q member 1)
- MAU2 (MAU2 sister chromatid cohesion factor)
- MYC (MYC proto-oncogene, bHLH transcription factor)
- NEXMIF (neurite extension and migration factor)
- NIPBL (NIPBL cohesin loading factor)
- PDS5B (PDS5 cohesin associated factor B)
- RAD21 (RAD21 cohesin complex component)
- SMC1A (structural maintenance of chromosomes 1A)
- SMC3 (structural maintenance of chromosomes 3)
- STAG1 (STAG1 cohesin complex component)
- TEK (TEK receptor tyrosine kinase)
- TGFB2 (transforming growth factor beta 2)
- TLR2 (toll like receptor 2)
- TNKS (tankyrase)
- TWIST1 (twist family bHLH transcription factor 1)
- WT1 (WT1 transcription factor)
